# ZNF385B (zinc finger protein 385B)

Organism: Homo sapiens
Source: ChEA3 tissue library, breast
Content: genes co-expressed with the factor in samples of this tissue

Co-expressed genes (300):
TMEM26, SULF1, SYT9, KLHL1, BTRC, IQCK, SLC1A1, SIAH2, NAT1, NUCB2, ASAH1, TTC36, ELOVL5, PDCD4, NANOGP3, C1QTNF3, CST5, CAPN8, PYY, TMEM254, CYP4X1, MAP3K19, ASPN, BMPR1B, PTPRT,
PEBP4, SUSD3, HEBP1, C1orf21, AGR3, MT1DP, HNRNPA1P57, RP11-96J19.4, CFAP91, SMOC2, CDON, COMMD3, C8orf34, NEK10, COL10A1, LDLRAD3, KIAA0040, WFDC6, MAOB, CYP2A7, AKR7A3, TBC1D9, DNAJC12, HPN, CACNB2,
NPNT, LBX1, EPYC, CNGA3, DNALI1, KCNE4, HMGN2P15, TMEM101, CDHR3, LRG1, RAB6C-AS1, MAPT, MYB, SCUBE2, AP000322.53, CH507-396I9.3, IFITM1, KEL, GRIA2, AZGP1P1, IL20, UBXN10, GLUL, RP11-115A15.2, SUB1P1,
CHPT1, ATP8A2P1, FAM234B, CLPSL2, PDZK1, LRIG1, DIO1, POLI, CPEB2, ENPP5, KDM4B, DYNLRB2, VAV3, IL6ST, CABCOCO1, C4B_2, CTHRC1, TMBIM4, LCN12, FGF10, MCCC2, CYP2A13, CHST8, MACIR, CLEC3A,
EVL, LRRC15, TTC39A, ZBTB18, RCOR3, ATOSA, PSD3, CUX2, AZGP1, PKIB, MS4A14, GHRH, COX6C, AC016700.6, MTERF2, CYB5A, IFI27, RP11-974F13.1, LUM, OMD, KCND2, AC144838.2, SLC43A1, ENTPD5, MED15P5,
MAGED2, DNAI7, CST9, WDR19, HDHD2, CFAP44, TRGJP, CCDC74A, GASK1B, CHGB, ST8SIA6, CBR4, PLAAT4, CST9LP2, EPHX2, SYCE3, STK32B, GAD1, NT5DC1, C20orf96, BBS4, FRG1GP, RP5-1108M17.5, ASB13, TNRC18P1,
BSCL2, TUBA3E, TMEM144, DRC3, RP5-972B16.2, SERGEF, YIPF1, CNTNAP2, PHF11, RP3-477M7.6, NME5, MEGF9, RP11-1277H1.3, NKX3-1, TUBA3D, MS4A7, AP003385.2, KDM5D, SEMA6A, AC009474.2, IGHVIII-2-1, EDDM3B, TCIM, IFITM2, CYP2A6,
AP005242.1, HTRA3, SLC19A2, UEVLD, EIF4EBP3, RP11-248J23.5, SH3BGRL, RABEP1, ZMYND10, RP11-685B14.3, ZNF552, RTN1, ZFAND4, SPAG6, SRP9P1, TXNP3, TMEM62, RAB30, ERMARD, TRAK2, ESR1, FAAH2, RP11-197B12.1, LRP2, MPC2,
CST9L, SCP2, OR4K11P, APIP, TXLNB, UGT2B17, CDH12P2, GSTM3, CYB5D1, ZNF92, ZNF577, BEX1, NEK11, DDX3Y, SUSD4, CHST1, C4A, TCEA3, SLC25A5P5, NOSTRIN, ETNK2, RP11-486M3.3, AL008723.1, PPCS, ROBO2,
NDUFC1, ZNF885P, CNGB3, FRA10AC1, TRAF5, DENND1B, PDLIM1, MARCHF8, FANK1, SERPINA1, TPD52, NEK3, NCOR1P1, ESRRG, EFCC1, GLRB, GRP, P2RY4, RP3-363L9.1, F7, C2CD5, SLC35E2B, TXLNGY, TMEM25, CIMAP3,
FRY, FSIP1, RPS4Y1, ZNF43, SAR1AP4, KLHDC9, TIA1, CYP21A2, TNFRSF19, RP11-178C3.1, CERS6, RP11-58C22.1, AR, SLC44A4, USP9Y, FAM204A, DYNLT1, CGNL1, DIO3, TRGV9, VWA2, C2, CERS4, COX6CP14, NOVA1,
PLPP5, EXOC6, SLC25A35, IKBKB, ARFIP2, ORMDL1, RPS27AP3, SLC49A3, SRSF5, FGD3, SHTN1, CTD-2269E23.4, RP11-577H5.1, MXRA5, ZNF680, ZG16B, CFAP43, RP11-554D14.2, NDUFC2, BX255923.2, AFF3, MRPS30, PFDN5, C16orf89, GLCE
